# UGAAGGG

Organism: Homo sapiens
Source: miEAA, miRBase Seed family mature

microRNAs (1):
hsa-miR-6864-5p
